Disease: Pneumocystis jiroveci pneumonia
Species: Homo sapiens
Database: DisGeNET, all sources
UMLS: C1535939
Class: Disease or Syndrome

Score 0.1 to 0.3 (8):
CSF2, C3, HLA-DQB1, NOS2, AZIN1, DHFR, DHPS, EMP1

Score below 0.1, mostly text-mined (172):
BMP1, PRCP, PGPEP1, MT-CYB, CEL, SLC27A5, PARP9, SOD1, VANGL2, CD40LG, IL1B, IL4, AGRP, CD40, CCR5, CRP, MAX, CXCL9, MUC5AC, ROR2, PTH, TNF, WNT5A, FZD6, ARTN,
CELSR1, CLEC7A, MUC5B, ACAT1, ACTB, ALB, ANXA6, APP, FAS, RHOA, STS, BTK, TNFRSF8, CDK1, CDC42, CDKN1C, COL1A1, COX8A, CTNNB1, DVL3, CELSR2, ERG, FLT1, FOS, MTOR,
G6PD, GAD1, NR6A1, CBLIF, GNA12, GPX1, FOXA2, HOXD13, HSPA4, HSPA5, IL2, IL2RA, IL6, CXCL8, IL9, IL10, IL13, CXCL10, KIT, LAMC2, RPSA, MAT1A, MBL2, MDM2, MPP1,
MRC1, NR4A2, NEK2, NFKB1, NOTCH1, NTS, P4HB, PAK1, ENPP1, PKHD1, POLD1, PKN1, MAPK1, PSMD7, PSMD12, PTK7, RAC1, RAG2, RELA, REN, RORA, RORC, S100B, CXCL11, SFTPB,
SFTPD, FSCN1, UAP1, STAT3, STAT6, STATH, SYT1, MAP3K7, TGFB1, TNFRSF1A, TP53, SCGB1A1, WNT11, CXCR4, OFD1, PIK3R3, TP63, SOCS1, BECN1, ARHGEF7, CCRL2, ARHGEF2, LRRFIP1, RECQL4, ATP6AP2,
RABEPK, LANCL1, SEC24B, SLC9A6, CXCR6, EBNA1BP2, CORO1A, WDHD1, POLG2, DKK1, DAAM1, ATMIN, DAAM2, SCRIB, CABIN1, TES, CLEC4E, PYCARD, ASCC1, WNT4, SMURF1, PLEKHA4, XYLT2, GORASP1, WNK1,
UBASH3B, CLEC6A, NLRP3, TNFRSF13C, CTHRC1, PRICKLE1, GSC, WIPF2, APOBEC3F, ALKBH3, BTBD8, ARMH1, H3P44, WG, LURAP1, SFTPA1, SFTPA2, PCAT1, MYMX, H3P28, H3P47, H3P40
